Organism: Rattus norvegicus
Source: Enrichr library MoTrPAC 2023
Set type: genes responding to endurance training in rat tissues
Resource: https://motrpac-data.org/

Up-regulated or higher (8):
Srm, Brms1, Glycam1, AABR07035479.1, Ccdc60, Rsph4a, RF00017, Marveld2

Down-regulated or lower (21):
- Tph1 (tryptophan hydroxylase 1)
- Trpm1 (transient receptor potential cation channel, subfamily M, member 1)
- Knl1 (kinetochore scaffold 1)
- Idi2l2 (isopentenyl-diphosphate delta isomerase 2 like 2)
- Atp7b (ATPase copper transporting beta)
- Ceacam4 (CEA cell adhesion molecule 4)
- Zbtb33 (zinc finger and BTB domain containing 33)
- Gngt2 (G protein subunit gamma transducin 2)
- Cpne1 (copine 1)
- Crem (cAMP responsive element modulator)
- Cabp5 (calcium binding protein 5)
- Impg1 (interphotoreceptor matrix proteoglycan 1)
- Mpp4 (MAGUK p55 scaffold protein 4)
- Lrit1 (leucine-rich repeat, Ig-like and transmembrane domains 1)
- Crx (cone-rod homeobox)
- Asmt (acetylserotonin O-methyltransferase)
- Gnb3 (G protein subunit beta 3)
- Miox (myo-inositol oxygenase)
- Slc24a1 (solute carrier family 24 member 1)
- Aanat (aralkylamine N-acetyltransferase)
- Gch1 (GTP cyclohydrolase 1)

Set: T52-Hippocampus Male 2W
